Relations of Homo sapiens HSP90AB6P in curated interaction databases, through Pathway Commons

HSP90AB6P interacts with NUDCD2 (BioGRID) [PMID 32665550].